Organism: Homo sapiens
Source: Harmonizome dataset GeneRIF Biological Term Annotations
Set type: biological term
Association: gene-biological term associations from literature-supported statements describing functions of genes
Measurement: association by literature curation

Genes (91):
ABCC8, ACTA1, ADAM10, AGER, AR, BIN1, BMP2, BOC, CAND2, CAV3, CCDC88A, CCN3, CCND3, CDKN1B, CDKN1C, CELF1, CKLF, CNTF, CSNK2A1, CTSS, DMPK, DUX1, DUX4L1, DYRK1B, FAM193B,
FGF2, FGF4, FGFR1, FOXO1, FRG1, FST, FXR1, GFM2, GJA1, HDAC5, HGF, HMOX1, HTT, IGF1, IGF2, IL11, IL17A, IL1B, INS, INSR, IRS1, ITGA7, KCNJ2, LAMA1, LAMB1,
LAMC1, LDB3, LIF, LMNA, MARCKS, MBNL1, MIR199A1, MIR411, MMP10, MRTFB, MT-TL1, MTHFR, NPHS1, PABPN1, PANX1, PANX3, PAPPA, PAX3, PLAU, PLAUR, PLCB1, PPARGC1A, PRDM16, PRKCD, RLN2,
S100A9, SCO2, SERPINE1, SLC25A4, SLC2A12, STAT3, TCF21, TGFB1, TLR7, TNFRSF12A, TRMU, TUFM, TWIST1, VEGFA, YAP1, ZBED6

Gene list: myoblasts
